Organism: Homo sapiens
Source: DisGeNET, all sources
Class: Congenital Abnormality

Score below 0.1, mostly text-mined (6):
- KCNJ8 (potassium inwardly rectifying channel subfamily J member 8)
- MAP2K6 (mitogen-activated protein kinase kinase 6)
- SOX3 (SRY-box transcription factor 3)
- FOXN1 (forkhead box N1)
- MED23 (mediator complex subunit 23)
- ABCC9 (ATP binding cassette subfamily C member 9)

Disease: Congenital hypertrichosis lanuginosa
UMLS: C0235864
